Organism: Homo sapiens
Source: Enrichr library Descartes Cell Types and Tissue 2021
Set type: marker genes of a cell type
Resource: https://descartes.brotmanbaty.org/bbi/human-gene-expression-during-development/

Genes (209):
ABCA1, ACY3, ADAP2, ADRB1, AIF1, ALDH3B1, AQP9, ARHGAP22, ARL5C, ASGR2, ATP8B4, B3GNT5, C1DP1, C1orf162, C1QA, C1QB, C1QC, C3AR1, C5AR2, C9orf72, CCDC17, CCL3L1, CCL8, CCR1, CCR2,
CCR5, CD163, CD163L1, CD200R1, CD209, CD274, CD300E, CD300LF, CD33, CD68, CD86, CIITA, CIMAP1B, CLEC4C, CLEC4F, CLEC4GP1, CLEC5A, CLEC7A, CLEC9A, COXFA4L3, CPVL, CRLF2, CRYBB1, CSF1R, CSF2RA,
CST3, CSTA, CTSB, CXCL8, CYBB, CYRIA, CYTH4, DHRS9, DLGAP3, EOLA2, FAM20A, FCGR1A, FCGR1BP, FCGR2C, FCN1, FGD2, FOLR2, FPR3, GGTA1P, GPBAR1, GPR183, GPR34, GPR84, HAVCR2, HCAR2,
HCK, HERC2P10, HK3, HLA-AS1, HLA-DMB, HLA-DPB1, HLA-DQB1, HLA-DQB1-AS1, HLA-DQB2, HLA-DRB5, HLA-DRB9, HMOX1, HPGDS, HRH1, IDS, IER3, IFI30, IGSF21, IGSF6, IL10, IL1R2, KCNAB1, KCNJ5-AS1, KCNK17, KYNU,
LILRA1, LILRA2, LILRA3, LILRA6, LILRB1, LILRB2, LILRB4, LILRB5, LINC00671, LINC00977, LINC00996, LINC01010, LPCAT2, LRRC25, LRRK1, LY96, MARCHF1, MARCO, MEFV, MIR2117, MNDA, MPEG1, MS4A14, MS4A4A, MS4A4E,
MS4A6A, MS4A7, MSLN, MSR1, MYBPC3, MYO7A, NAPSB, NCF1, NCF2, NFAM1, NLRP3, NOD2, OLR1, OSCAR, P2RY13, P2RY6, PLAUR, PLB1, PPM1J, PTAFR, PTGS2, RASSF4, RETN, RGS2, RHBDF2,
RN7SL138P, RN7SL362P, RN7SL368P, RNA5SP288, RNASE2, RNASE6, RNU6-1138P, RPA4, RPL32P1, RUFY4, RYR1, S100A8, SCIMP, SCN9A, SERPINB2, SIGLEC1, SIGLEC16, SIGLEC20P, SIGLEC5, SIGLEC6, SIGLEC9, SIRPB1, SIRPB2, SLAMF8, SLC15A3,
SLC24A4, SLC37A2, SLC43A2, SLC67A1-AS, SLCO2B1, SMIM35, SNORA16, SNORD38, SNORD3B-2, SOCS5P4, SOWAHD, SPI1, SPP1, ST18, STYXL2, TIFAB, TLR1, TLR10, TLR7, TLR8, TMEM273, TMEM86A, TMT1B, TNFRSF11A, TNFSF18,
TNNI2, TREM1, TREM2, TRIM50, TRPC2, VNN1, VSIG4, ZDHHC19, ZEB2-AS1

Set: Myeloid cells in Kidney
